GO term: protein targeting to membrane
Species: Schizosaccharomyces pombe
Database: Gene Ontology annotations
Description: The process of directing proteins towards a membrane, usually using signals contained within the protein.
Identifier: GO:0006612
Synonyms: protein membrane targeting; protein-membrane targeting
Parent terms: is a protein targeting; is a establishment of protein localization to membrane
Child terms with annotated genes: cotranslational protein targeting to membrane (17); post-translational protein targeting to endoplasmic reticulum membrane (11)
Aspect: biological process
Evidence codes: IBA biological aspect of ancestor; IMP mutant phenotype

Genes annotated directly (1):
- akr1 (palmitoyltransferase Akr1): involved in, IMP (has input tht1) PMID:36650056

Genes annotated directly: involved in, IBA (8):
- egd2 (nascent polypeptide-associated complex alpha subunit Egd2)
- erf2 (palmitoyltransferase Erf2)
- erf4 (palmitoyltransferase complex subunit Erf4)
- mrs6 (Rab geranylgeranyltransferase escort protein)
- pfa3 (palmitoyltransferase Pfa3)
- pfa5 (palmitoyltransferase Pfa5)
- ptb1 (geranylgeranyltransferase type 2 beta subunit Ptb1)
- swf1 (palmitoyltransferase Swf1)

Further genes annotated to more specific terms (22):
sec6102 sec65 sec67 ste24 sec62 sec63 SPOM_SPBP4H10.12 sgt2 srp54 srp14 sss1 srp101 sil1 sec61 sbh1 btf3 SPOM_SPBC1271.05C srp102 srp21 srp68 srp72 sec66
